Spic (Spi-C transcription factor (Spi-1/PU.1 related))
Mus musculus, DoRothEA, low-confidence levels D and E

Confidence scale: A (highest, curated) to E (lowest, predicted from motifs or co-expression)

Confidence E, positive mode of regulation (436):
5031439G07Rik, 9330159F19Rik, Abcb8, Abi2, Abl2, Acss3, Adcy2, Adcyap1, Adgrf3, Adgrf5, Adgrl2, Adpgk, Alas2, Alkbh8, Amph, Angpt2, Angptl4, Ankrd42, Ankrd66, Antxr2, Aoc3, Ap1s1, Aqp1, Aqp7, Araf,
Arfgef1, Arhgap10, Arhgap11a, Arhgap15, Arhgap19, Arid4b, Armc8, Armh3, Arpc4, Atf3, Atf6b, Atn1, Atp6v0d1, Axdnd1, B3galt2, Bccip, Blnk, Bloc1s4, Bnc2, Bnip3l, Brf2, Btbd9, C1qa, Cacnb1, Casp8,
Cc2d1a, Ccdc33, Ccdc91, Ccn3, Cd180, Cd300ld, Cd300ld2, Cd300ld3, Cd300ld4, Cd300ld5, Cd300lf, Cd37, Cdkn2c, Ceacam15, Ceacam9, Cebpe, Cep170, Cerkl, Cfap36, Cfap57, Cflar, Cftr, Chl1, Chrna5, Chrna6,
Clec4a1, Clk4, Cndp1, Cngb3, Cnr1, Cnr2, Cntnap4, Cntrl, Cntrob, Coa6, Cobl, Col3a1, Colec10, Cpe, Cpt2, Crybb1, Csf1r, Csf2rb, Csf2rb2, Csn2, Cxcl5, Cyb561a3, Cysltr1, D3Ertd751e, Dagla,
Dbp, Dcaf4, Dcaf8l, Det1, Diaph1, Dicer1, Dmtf1, Dmtf1l, Dnajc10, Dnajc19, Dnase2a, Dock2, Dock9, Dop1b, Dydc2, Ebna1bp2, Edem2, Eif2s3x, Eif2s3y, Eif4e2, Elmo1, Enkur, Epb41l4a, Eps8l2, Esr1,
Evi2, Evi2b, Fancf, Fau, Fcgr1, Fcgr2b, Fcgr3, Fcrl2, Fcrla, Fermt3, Fggy, Fnbp1, Fnbp1l, Foxa1, Foxn2, Foxp2, Fstl4, Gabrr1, Galnt17, Galnt2, Galnt2l, Gbp2, Gbp2b, Gda, Gid4,
Glo1, Gls, Gnai3, Gpa33, Gpm6a, Gpr161, Gpr63, Gprc5c, Grm1, Gstcd, Gxylt2, Gypc, H1f5, H1f6, Hdac2, Hesx1, Hexd, Hnrnph3, Hrh4, Htr7, Ifna1, Ifna11, Ifna12, Ifna13, Ifna14,
Ifna15, Ifna16, Ifna2, Ifna4, Ifna5, Ifna6, Ifna7, Ifna9, Ifnab, Ifrd1, Ift122, Ikbip, Ikzf3, Il18, Il18rap, Il23r, Il4, Il5ra, Il7r, Ints12, Ipcef1, Itgb1bp2, Kat14, Kcna10, Kcna3,
Kcnd1, Kcnq3, Khdc1a, Khdc1b, Khdc1c, Klhl13, Kmo, Larp4b, Lcp1, Lemd1, Lilra5, Lilra6, Lonrf2, Lrba, Lrg1, Lrrc23, Lrrc37a, Lrrc8e, Lrrk2, Macc1, Macrod2, Mageh1, Marchf8, Mccc1, Mdc1,
Med15, Metap1, Methig1, Mgat1, Mgat4a, Mgme1, Mgst1, Milr1, Mon2, Mov10l1, Mplkip, Mpp7, Mr1, Mrgpra1, Mrgpra2a, Mrgpra2b, Mrgpra3, Mrgpra4, Mrgpra6, Mrgpra9, Mrgprb1, Mrgprb2, Mrgprb3, Mrgprb4, Mrgprb5,
Mrgprb8, Mrgprx1, Mrgprx2, Mrpl46, Mrpl49, Ms4a14, Ms4a7, Msantd2, Mtus2, Napg, Ncf1, Nckap1l, Nek10, Neurog2, Nfatc4, Nlrp1a, Nlrp1b, Nmrk1, Nr2c2ap, Nr3c1, Nrxn1, Nubpl, Nup35, Ogfod3, Or2w1,
Or2w1b, Or5t15, Or5t16, Or5t18, Or8b12, Or8b12b, Or8b12c, Or8b8, Orc2, Osbpl3, Oxct1, Pabpc1, Pamr1, Papln, Pcdhga4, Pdap1, Pde4dip, Pdgfra, Pecam1, Peg3, Pgap1, Phf12, Phka2, Phtf2, Pik3cg,
Pira2, Pirb, Pitpnm2, Plb1, Plcl2, Pld4, Plekhs1, Plin5, Pltp, Plxdc2, Pnrc2, Polr2b, Por, Ppcs, Ppig, Ppp2r1a, Prkaa1, Prkag2, Prl, Prr16, Prune1, Psmc3ip, Ptpn3, Ptprn2, Rab3gap2,
Rapgef4, Rbl2, Rcc2, Rchy1, Rdh10, Rgs12, Rhd, Rims1, Rin2, Rnf181, Rnf7, Rpl35, Rpl6, Rpl7, Rrbp1, Rtca, Samd3, Scn1a, Selenoi, Sema3d, Serinc1, Serpinb3a, Serpinb3b, Serpinb3c, Serpinb3d,
Sestd1, Sf1, Sgo1, Sh3yl1, Sidt1, Slc25a32, Slc25a34, Slc35e3, Slc44a2, Slco3a1, Slfn14, Smim14, Snx5, Sp110, Spata4, Sphk1, Spmip6, Spty2d1, Sqor, Srgap3, St3gal3, Stau2, Stx3, Sugct, Sult2a1,
Sult2a2, Sult2a3, Sult2a4, Sult2a5, Sult2a6, Sult2a7, Sult2a8, Syne1, Syne3, Syp, Syt17, Tada3, Tek, Terb1, Tet3, Thnsl1, Thoc2, Tiam1, Tinf2, Tm4sf1, Tmco5a, Tmem130, Tmem183a, Tmem44, Tmprss13,
Tmt1a, Tmt1a2, Tmt1a3, Tnfaip8, Tnk2, Tns1, Top2b, Trappc1, Trappc9, Trdmt1, Trib3, Ttll3, Ttll9, Txnrd2, Ube2s, Uhrf2, Uimc1, Uros, Usp4, Vrk3, Vwa2, Wdr83, Wdr83os, Wfdc10, Whrn,
Wrn, Zbtb18, Zc3h8, Zdhhc14, Zfp106, Zfp462, Zfp473, Zfp74, Zfp78, Zfp821, Zmynd12
